GOBP_POSITIVE_REGULATION_OF_GLUTAMATE_SECRETION
Mus musculus, MSigDB 2026.2.Mm, GO biological process

positive regulation of glutamate secretion

Exact source: GO:0014049

Members (19):
- Adora2a (adenosine A2a receptor)
- Avp (arginine vasopressin)
- Avpr1a (arginine vasopressin receptor 1A)
- Avpr1b (arginine vasopressin receptor 1B)
- Cck (cholecystokinin)
- Dpysl2 (dihydropyrimidinase-like 2)
- Dtnbp1 (dystrobrevin binding protein 1)
- Gabbr1 (gamma-aminobutyric acid type B receptor subunit 1)
- Grin2b (glutamate receptor, ionotropic, NMDA2B (epsilon 2))
- Kmo (kynurenine 3-monooxygenase)
- Nr3c1 (nuclear receptor subfamily 3, group C, member 1)
- Ntsr1 (neurotensin receptor 1)
- P2rx7 (purinergic receptor P2X, ligand-gated ion channel, 7)
- Ptger2 (prostaglandin E receptor 2 (subtype EP2))
- Ptgs2 (prostaglandin-endoperoxide synthase 2)
- Rab3gap1 (RAB3 GTPase activating protein subunit 1)
- Snap25 (synaptosomal-associated protein 25)
- Stxbp1 (syntaxin binding protein 1)
- Syt4 (synaptotagmin IV)
